PATZ1 (POZ/BTB and AT hook containing zinc finger 1) (part 3 of 3)
Homo sapiens, GTRD 20.06

Method: at least one ChIP-seq meta-cluster of the factor in the promoter, -1000 to +100 bp from the transcription start site

Bound genes, continued:
AC000403.1 TRPS1 PDHA1 GATAD1 WDFY1 DERL2 SNHG16 NIBAN2 DNAH2 GTPBP1 HR KDM6A TCOF1 NAMPT-AS1 UQCC6 EEA1 HDHD3 RBM26 GSPT2 MRPL51 CHML PIK3R1 CNOT6 DENND6A PTPMT1
C14orf119 LINC02076 PGAP4 HCN3 DNAJC16 HRH2 TPGS2 INKA2 LBX1-AS1 GABRA5 TRMT1 RASA1 CENPQ PDK3 FBXL13 Z99774.1 YY1 EEF2K ENSG00000232412 PXN ENSG00000275674 TCF7 RAPGEF3 EARS2 MIR4638
RPL36 FAM219B PACS1 RNVU1-2 SAMD13 HAR1B FAM185A FGGY PAXIP1-DT MRPS18A KIF26A CHD9 THUMPD3-AS1 COA4 NR4A2 ENSG00000256591 CALM3 HLA-C ATP2B4 HIPK1-AS1 CDC42SE2 MST1 SOD2 GCH1 VWA5B2
MAD2L1BP STK40 RPP38 SRSF11 AC245014.1 C1D PRICKLE1 ZDHHC3 RPGR IL20RA ENSG00000215878 ENSG00000215154 AL162258.2 RBFA AC135178.4 VTRNA1-1 KHDRBS3 THAP7 RFXANK FHL1P1 CDK12 KCNA3 WWTR1 C6orf47 FECH
RAB5A CTF1 IQCN EIF2AK4 ZNF487 ENSG00000232912 THAP7-AS1 OGA TCEANC2 ABCG1 TMEM256 ENSG00000271119 ABHD2 CD63 AFG2B RPS6KA6 MMP11 KCNG1 TNK2 TP53TG1 SYNJ1 HDAC2 NEMP2-DT MAPKAPK2 AC004156.1
ADGRA1 ABHD8 CFL1 DLG1 DCAF11 TSLIG1 TULP3 FSAF1 AC004839.2 SNX33 PPM1F UGGT1 GAS2L3 AC008897.2 SIPA1L3 AK4 GARRE1 TRIM62 PSMD7 DHX35 ANKRD13B SETD9 ACOX3 LDB1 ACOT8
MICOS13 SLC18B1 TXNL4B CMTR2 TUBB4B GDPGP1 RNVU1-21 SSU72-AS1 ENSG00000254854 CREBRF SYNGAP1 C8orf76 MEF2A CLIP4 CDK19 ENSG00000280530 PHPT1 TRNT1 ENSG00000278982 APOBEC3G WNT1 RAB15 UBN2 TTC9C MTHFSD
SLC36A1 ENSG00000253917 FBXO17 ENSG00000230658 KAZN IL13RA1 RHBDD3 GALNT18 ENSG00000280247 KCNH8 LOC124905176 BFSP1 THAP10 RNU2-17P BIRC5 TRIM3 CCDC24 DIAPH1 APP ATP1A1-AS1 AC110285.2 ENSG00000255198 SALL2 CRHR2 PIERCE1
CHTF18 FAAP20 AP5Z1 PATJ GRSF1 TPRN ENSG00000260101 TSGA10 AL592146.1 RUSC1-AS1 DHRS4-AS1 E2F2 ZNF396 ORAI2 ENSG00000277602 RUNDC3B AGK SDHA NEU1 CCDC91 HSPE1 CCNE1 PRDM16 RUMY2 SECISBP2
STRN PCGF6 DPCD RNU6-8 ADCY6-DT PHLDB1 IARS2 PLSCR1 GLRX3 NECAB2 BBX SPIRE1 GTF2H3 TGFBR2 AL353708.3 HSPG2 CUL1 AC132872.2 RRM1 SGPL1 ENSG00000203804 GPSM2 THEM4 ARID4B LOXL3
LINC01750 HSCB DENND3-AS1 DIPK2A PER3 ENSG00000238058 CLSTN3 TCTA HMCES CYP1A1 DUSP5 EDC4 ZFX-AS1 ZNF768 IST1 Z82244.2 CEROX1 ACTN1 LINC01535 PTPRO AC112907.3 CDIP1 RERG ZBTB20 RASL11B
IFI30 SFMBT1 ENSG00000267321 AC026191.1 ACBD5 ENSG00000267120 HSPD1 RPL5 AF129408.1 MAPRE3 PIGP OXCT1 AC067750.1 AXIN1 CDKL2 ITGA3 KHDRBS1 ENSG00000270982 KDM3B ENSG00000266149 DYNLT3 FAM151B TPK1 GOLPH3 LRBA
PSMG2 ENSG00000063587 TBC1D16 AL158151.3 NMRK1 LOC100507053 CATSPERG PRKCB PLEKHG1 HOMER2 ACOT11 EEF1A2 NFKB2 SLCO4C1 CISD1 SIX2 LETM2 POLR2J3-UPK3BL2 SEPTIN4 SRPK1 AC078850.2 RBM39 CDC42BPB SERTAD3 NCAPD3
CAPN15 ENSG00000256717 ZNF341-AS1 CCZ1 TP53I13 CAPZA2 SPPL3 MPP3 TBX1 HP1BP3 CLN6 TCF3 SCN9A ENSG00000237753 CIAO2B CUL4A NFIA-AS1 ENSG00000217801 DGUOK SLC30A4 CPT2 FOSL2 DUSP16 KCNH1 AC091045.1
PRDX3 MAPK14 SAMD10 CENPN NIPAL3 EPC1-AS1 TTC5 STAT2 POFUT2 SLC38A4-AS1 C2CD5 DCAF15 AMMECR1 ENSG00000272523 ENSG00000236008 EBAG9 TENT5C-DT MORN5 STRADB SRSF4 EFEMP1 HEBP2 MIR4500HG RAI14 COX20
MIR4669 ZBTB34 CCDC120 PPM1J ANKLE2 FOXA1 ROR1 FAABTP MIR301B ENSG00000258982 BCL7B STK26 KNOP1 MEF2D ANKRD49 ZNF219 OPRL1 TMEM147 GLI2 MAP3K9-DT LDB3 AC022007.1 NMNAT1 PSIP1 TUSC3
PUF60 DLX6 ARL2-SNX15 HOMER1 TMEM144 LIMD2 ENSG00000258539 ZNF829 RFX5 INIP ARNT2-DT PDE4D-AS1 RNU12 LOC124904522 PPIG NPRL3 EIF4EBP1 NDUFV2 ENSG00000229582 FBXL15 NINJ1 RDH10-AS1 FADS2 RPL13P5 WBP2
IBTK HMGCR C6orf136 NUAK2 IGF2BP3 SUPT4H1 WDR31 LEKR1 CUL4B AL023803.3 NFATC3 USP31 RNVU1-3 GPC4 NUF2 KLHL28 DCBLD2 AC024267.6 NBPF19 DLST ZDHHC14 IL32 ADRA1D LOC101927993 TIMM8A
ASB1 MGAT1 RBM10 ENSG00000267519 DYNLT2B CPEB4 CPSF7 TSC22D4 FLJ30679 TGIF1 LRRC27 AP4B1 WDR11-DT HDHD2 GPD1 STXBP5 ZBTB4 HLA-A AC078846.1 ENSG00000257489 NOL12 AL390294.1 TBC1D25 KAT2B CPNE1
KIF3B CD151 PIK3CA SLC41A3-AS1 ROR2 ADAMTS15 HSD17B7 DDX55 KLF16 LANCL2 SPRED1 RGL1 FADD PAQR4 TSHZ3 AFG3L2 SLC67A2 AC017100.1 IGF1R HACL2 ATXN2-AS PCTP OPN3 PPP6R1 ENSG00000279306
ZCCHC24 MAP1A LINC02470 MAP6D1 LINC02985 CGRRF1 GLIPR1L1 SNTB2 ENSG00000248235 ELOC BRI3BP MRPL38 USP51 RAG1 CNIH4 PDLIM1 DDIT3 PRKAG2 KATNBL1 MSH5-SAPCD1 ENSG00000248092 ENSG00000264300 NENF LOC124904154 TMEM255B
CEP295 ATP5PF SKIDA1 CNGA1 STXBP6 DLGAP5 MAP2K5 URI1 ENSG00000188223 FTX H1-9P ODAD1 ZBTB1 IPO4 SLC9A2 ENSG00000273179 MAFK HSPA1B ENSG00000246982 FSIP1 JMJD1C RPTOR PMS1 ATP5F1A PRDX6
PPP4R3B PAMR1 OLIG2 TSC2 LOC105372969 EFTUD2 LHFPL5 WDR82 AC005696.1 TDG DTL OSTM1 ENSG00000250432 EFCAB7 RNF40 PTMS GINS3 MAP3K3 GPR19 MYBBP1A AP3M2 PCBP2 SLC61A1 DELE1 PAK2
SETDB1 DLGAP4-AS1 EHD1 HNRNPLL FAM193B LRRC37A5P MAP4K1 NFAT5 SRSF12 JADE2 EGLN2 RP9P ACOX1 SNHG4 GSK3B-DT MAP3K10 NAGLU GYS1 AC005785.1 PHB1 WTIP ENSG00000259467 NEK8 COPE LOC124901405
B3GNT8 ITPK1 LIAT1 ABCB9 ZNF775 URGCP SLC36A4 ABI3BP BFAR ENSG00000276538 MAPK6 STOML2 CDK4 STAG2 PPIA ENSG00000227543 PKD1 ECSIT ENSG00000272931 TMEM120B MFAP3 CROCCP2 CHST8 RBBP4 LY6K
STARD4 SNORA21 RPL37 PLAU ENSG00000223734 ENSG00000197182 MECP2 ANKS1B NABP2 PGM2L1 TLE2 GNPAT ADCK5 MIF4GD-DT NPHP3-ACAD11 CEACAM7 STIM2 ENSG00000259424 ACTN3 PGLS-DT PRPF4 SLU7 ZNF25-DT HIKESHI FAM86C2P
ZNF565 ENSG00000205794 FAM78A SEC11A ENSG00000271855 TPP2 SCMH1 MARCHF8 AL691403.2 PFN1 CLHC1 MSH6 METTL1 RALB RASGRP4 DMAC2 AHDC1 ENSG00000260778 DKC1 UBE2E2-DT LINC02361 SCUBE1-AS1 QRICH1 RBCK1 ENSG00000243766
AC009570.1 LINC01547 PLD2 ENSG00000116957 MAST3 SLC32A1 TMEM245 CCN1 FAM91A1 FLT3 C2orf68 HOXD11 RPL31 PAFAH2 RN7SKP114 HAPSTR1 C2orf42 SLC20A2 LRFN3 MEMO1 MRFAP1L2 AC015912.3 ENSG00000272662 GAN MALAT1
DUSP7 LRCH1 SNORD2 XPO1 AC106820.4 ABR NELFE ENSG00000260007 SKAP2 ENSG00000271040 SHKBP1 CTCF ARHGEF1 ENSG00000274020 ZNF774 TMEM38A MAGOHB TTLL12 FOXF1 GTF3C2 NDE1 CHMP7 RBBP5 ZNF593 MTX1
DDX10 S100A14 PIK3R5 HMGB3P22 USP8 INAFM1 GSPT1 POLG2 MAK16 AL512791.1 EPC1 TMED3 ENSG00000237854 CCDC77 AP2M1 PDCD6 ENSG00000279584 PDCD4 PLXND1 TMC5 FOXP1 TYK2 LYRM4 TMPO-AS1 BRD3OS
PFKM ERLEC1 GGA1 AP001160.2 NSUN6 TRIM23 ZNFX1 ENSG00000250622 H2BC21 KRABD2 KCNA6-AS1 MSANTD3 ACD ITGB1-DT ANAPC13 ASCC1 SBF2 EIF2B3 LIG4 CLCN7 SOX9-AS1 ANXA11 RBX1 ENSG00000250522 RNU5A-1
TMX2-CTNND1 GCLM KCNC3 AP1G2 PKIB CCT5 ARAP1 ENSG00000261485 LINC01359 SARNP LPCAT4 MED8 SPAG4 ENSG00000224086 LIN37 SLIT3 ARF3 MTERF4 PPFIA1 CNIH3-AS2 MITD1 MTPAP ATP2A2 ANAPC5 DPP3
HMGN3-AS1 CCDC7 IMPDH1 ENSG00000148362 RNF38 PMS2P4 HOXC-AS1 TENT2 SRSF1 NDUFV3 ENSG00000280161 LEPROT AC090826.2 RUVBL1 EXOSC1 ALOX5 DHDH AC145207.2 PNPO SERHL2 TMEM167B KANSL1L DHDDS IFI35 UBE4A
ADSS2 ARL15 CEP170 ENSG00000248587 RHOBTB1 PIGO CEP63 AC091133.3 SUPT5H XIST RTN4 MARCHF7 TM7SF2 UBB SNORD104 CHD8 ENSG00000244879 AC005332.4 SSBP2 ZBTB7B PODXL VAPA OSBPL7 USP4 CBX6
GALNT14 SMPDL3B AC009126.1 ENSG00000259066 AGPAT3 C1RL CCDC6 ENSG00000226767 SEC24C SMUG1 LRRC47 ZMIZ1-AS1 GPT2 CENPU PTEN LARP4 HYI-AS1 ENSG00000246877 GOLGA7B-DT ENSG00000255045 TRIM52 ZNRF3-AS1 TRIM2 KBTBD7 LOC100996660
TFEB CDC40 MTMR14 ADGRL1 TMEM234 TAMM41 LINC01278 ATF1 ABL2 ABCA17P EPB41 BCAS3 PTPRF OVCA2 RNF32 ENSG00000272752 FOXL1 MAP4 ENSG00000258691 MAPK3 HIBADH UBTF CACHD1 ATP6V1D RABGEF1
HMGCL RNF114 CENPM TPM4 MRPL1 CTH ENSG00000257953 MMP28 OTUD1 SIVA1 SPAG7 ZFHX4 GTF2A1-AS1 HADHA CELSR1 SLC4A8-AS1 GATAD2B PGBD5 ENSG00000256632 CMTM3 CTDP1 CDH23 AC010595.1 AC090360.1 EPS15L1
ARID2 IQCE PPP6C AC079447.1 ENDOG COPS3 FEM1B BAIAP2 G0S2 HDAC1 PIGW ENSG00000275437 C12orf57 NUDT16-DT CLPP FLJ33534 ENSG00000251450 PAPLN LMX1B NDRG4 TMEM63C CYSRT1 NCOA3 HTRA2 MYCBP2-AS1
NF1 AP3D1 ENSG00000265342 MIF4GD ACTR6 ENSG00000280607 PYGO2 PANK2 AHI1-DT LRFN2 AP006287.2 SH3BGRL3 SLC6A1 ID4 MRM1 ENSG00000260641 RNA5SP21 CALU SMC6 MIR4512 AL358933.1 ABCG4 SPATA7 PANK3 PPFIBP1
SLC12A9-AS1 ENSG00000273189 ZNF408 LINC02987 SKIL NSD1 NFIC MOB1A MLEC ACTN1-DT CCT3 DMXL1 ENSG00000226200 KCTD11 CACUL1 ENSG00000204055 ZNF573 ENSG00000279450 EFNB2 CISD3 ATP2A1-AS1 TEX10 GPC1 GGA2 SEPTIN8
HOXC9 CDK5R2 CEP152 MARCKSL1 AP001412.1 NR1H2 MTERF1 MIR449C ENSG00000214347 SIN3A CMC2 INO80 ZNF225 VPS53 SCG3 ENSG00000235010 SEPTIN6 SURF6 Z95114.4 BRCA1 HILPDA TSPAN10 BSN JPT2 RRP1
MRPL50 CAV2-DT ZDHHC22 GADD45GIP1 SMAD5 MTA3 RAC3 H2AZ2 SH2D5 MFF ENSG00000252850 TRIM9 INTS2 ID2 ENSG00000279631 RNF103 IBA57-DT ARHGEF25 TDRKH TFAP2A FBXL16 ACAA1 MYPOP MCAM ADCK2
RMND1 ENSG00000273734 FOXRED1 STMP1 HOXA10 ZNF284 TAB1 ARTN CBX8 ETFBKMT SPSB1 ENTPD6 IGLV1-47 COX7A2L VDR CA8 AP000350.5 OGFRL1 MIAT CCNG1 LOC642361 APLP2 KSR1 KCTD12 RNU6-920P
SMAP1 LYSMD3 ACO1 KLLN CCDC97 XPNPEP1 PARD6A MAHAC STK32C REEP5 MIR6821 RCAN3 ENSG00000267001 BBOF1 CEP83 TCF12 DICER1 CACNB4 CORO7 SLK ITGA7 TDH H2AZ1 TNFAIP8 MIATNB
ENSG00000273025 LOC101927793 SYNPO2 BBS12 SHC4 CEP250 ZFHX3-AS1 MIER3 RNF14 EIF4A1 RNU7-1 DNAJC14 ENSG00000197536 ITFG1 TGFB2 PLPP3 ELK1 ENSG00000264860 USP40 RELT ZNF639 ENSG00000171714 TMEM39A GMNN CSNK1D
PHF13 PDXDC2P PLEKHA4 ERO1B PTENP1 SLC35D1 LINC01003 GREP1 STX11 CEP192 ENSG00000280893 C1QL3 SGO2 TSTD1 ENSG00000228791 HMGB1 DPM2 YRDC CLDND1 ONECUT2 ELMOD3 AC022364.1 LIN54 TAOK2 GLI3
ZNF24 KPNA4 LARGE2 DTYMK LYNX1 REL-DT NCKAP5L TP53BP1 METAP1 RAD17 RAD21 TDP2 SPTBN4 DNMBP LGI2 GPHRA NKX6-1 AC002456.1 WDR25 ENSG00000271200 FSCN1 DCAF17 SMG7 GEMIN8 MEX3A
RNF214 PHOSPHO2 NEXN RPL7 ZNF470 ENSG00000196605 ZNF384 GNG8 LINC01779 TXNDC17 UBE2Z STIM1 EXOC3L4 BAG3 DXO CHRM1 PSRC1 CWF19L1 HSPA9 NEK10 SESN1 DDX17 MT-TY ULBP1 ENSG00000267228
LOC105372253 AC005280.1 B4GALT3 GPBP1L1 CHCHD2P1 CCDC171 NDUFS1 SLC19A1 ENSG00000223768 GAMT ENSG00000184220 ENSG00000258957 EBF1 ENSG00000253695 DCXR-DT VPS37D MTARC1 PELI1 CRCP GRIK3 MIER1 TOB1 NR4A1 KCNIP2 SLC66A1
PCNX2 CTIF MAD2L2 TIGD4 ENSG00000259577 TRMT11 KLHL12 AC015802.4 ALDH18A1 AC022098.2 ENSG00000235501 AC007686.3 ERI2 RMDN2 FAM110B AP006621.1 LMNA RPS21-DT ACBD3 NDUFB7 SLC7A6 IPO5 RPS6KB2 C1QL2 MARF1
BRPF3 UNC45A MEF2C-AS1 ENSG00000240875 AKT3 TOB1-AS1 USP15 CAMSAP3 PTPRH TWF2 ENSG00000271380 AAMDC TLCD2 IRS4 NAGA NCSTN ENSG00000252211 THAP5 SERGEF ZFP1 CRACD TNS1 SYTL1 SCAMP2 PTK7
PMS2 TSLIG3C AC009093.4 ENSG00000267676 SLC12A5 PLA2G4E-AS1 DNAJB5 LYRM1 SERF2 MECOM CCDC125 IMP3 ARHGEF38 SPAST SOCS5 SAMM50 LRATD2 VAV3 NELL2 HEY2-AS1 GPX1 PVR FDFT1 CCSAP GPSM3
DGKZ KCNJ4 INPP5B C14orf93 IFT52 C19orf47 CECR2 ISCA1 COLGALT1 CYFIP1 AC013565.3 C9orf78 AFF4 ENSG00000277460 YKT6 PDCD7 ESRP2 EGR2 APH1A FASTKD5 TMBIM1 RCN2 RPL23AP79 TMED4 RTKN
BLOC1S1 MTX2 EBF3 TMEM184A PYCR2 SYNGR4 NKIRAS1 DALRD3 TMX3 KIAA1671 PTCH1 NTAN1 DLL3 CT75 CAV2 ZNF511-PRAP1 ZNF440 ZNF827 AC073957.1 ZNF770 ENSG00000231840 LHFPL6 EEF2KMT CRIP1 PDCD11
CDK7 PPP1R12C EIF4G2 KNTC1 BUB3 CDH24 FGF9 SART3 NICOL1 GDF9 RNVU1-34 COMMD4 GCLC ZNF585B ABITRAM SUMO2 LDHA ENSG00000250938 CDKN2D SLC2A1-DT MSH3 MADCAM1 MRPS31 VLDLR TMEM219
F2RL1 CRTAC1 NFYC LMF1 GORAB-AS1 FBXO27 AC093512.1 TMEM272 TLE6 DPY19L4 NXPE3 C11orf71 NCOA1 RNF152 ENSG00000272192 AL354892.1 ADAM22 SIGMAR1 LINC01285 SLC41A3 CABLES2 PPCDC ENSG00000226803 PDIK1L ENSG00000254635
MRPL42 EIF4E2 ITGB3BP LACTB2 LGALS1 AC026202.2 ENO3 ZNF717 ZNF816-ZNF321P DOT1L TACC2 SIK3 ZNF653 NCAM1 RNU6-554P ARMC10 SP1 ZEB2-AS1 RSRC2 RMRP AK5 NOL4L-AS1 HNRNPUL2 UGP2 MZT2A
MXD3 ZNF529-AS1 C1orf52 FOXN2 ENSG00000268643 NYAP1 HSPA4L BRD3 SPMIP8 ENSG00000146147 PHLDB2 MIR4733 FBXL2 PSEN2 HOXA11 AC242426.3 FANCA CPTP TUBGCP3 BRINP2 ZNF48 PYROXD1 HSD11B2 SMTNL2 ETV2
CACNG6 ENSG00000260742 C1orf159 MICOS10-DT RBM3 ENSG00000267986 SEPTIN2 ENSG00000255513 NATD1 KHNYN GNS SURF4 PSMD12 MAFG AP3M1 CD300LG EIF5 TLE1 TBC1D12 MIR4710 GPR199P ENSG00000258311 PLEKHO1 CITED2 ENSG00000238166
CXCL3 ZNF784 VPS28 NANOS1 SYNJ2 TNPO3 LRRC37B RMND5B ENSG00000223495 RCHY1 IGBP1 AP5S1 MZT2B PCCA BRD1 SAR1B SRSF2 NAA16 DCK SSR4 AC011466.1 PSMB7 DDIT4 SULT1C2 AC100810.3
AADAT ENSG00000254348 EDEM1 ZNF792 LOC112268270 SVIP JUND DIXDC1 TLR5 CABCOCO1 CDKN1A HAS3 GPD1L KCTD5 ENSG00000204709 COX5A BTC DNAJC1 ERO1A PBX2 STRC COX6A1 AFMID TTC41P ZNF281
GALNT8 KIF15 ZSCAN2 TIMM22 ENSG00000281311 LINC00466 TMEM130 CLK2 POGZ PEG10 NUB1 USP35 ZPR1 ADPGK SLC16A2 PCBP3 ZNF862 CCT8 MRPL36 TMEM121B MIR1915 LOC124906892 PEPD SFT2D2 GNAS
WDR62 PHF21A MTMR7 NUDT14 PLEKHA6 HRK TSPEAR-AS1 HSD3B7 LMO4 XBP1 PELI3 MYH9 TIMELESS DNTTIP1 NUCB2 ZNF428 MAGOH-DT EEF1B2 ADCY3 KCP ABHD13 FANCI GPX3 SFN AC139493.2
RPL23 CASTOR2 ENSG00000257129 ENTREP3 STC2 ILKAP CBR3-AS1 ENSG00000203497 ONECUT1 EIF1 PLSCR3 ZNF791 ENSG00000227946 MTRF1L PGAP1 P4HB RNVU1-14 MAP2K5-DT PPFIA4 CHIT1 MAPK8 ANKS3 NAPB RGCC GCC2-AS1
SPTAN1 GOLPH3L RASEF PIKFYVE BBC3 AL162497.1 RRN3P1 MIIP ENSG00000258072 BTD KMT5C GRK6 CBFA2T2 MIR4522 ITPKC FBXO36 ARRDC4 ATP23 RNF145 PCOLCE-AS1 MTCL1 CCDC126 LINC01275 SFRP5 KCNH2
PTPA EIF2B2 SCAF4 NIM1K TBKBP1 DNMT1 ENSG00000267642 ENSG00000274874 RBM14 TTC19 CALM2 SLC50A1 GPC3 RAB1A LINC03143 ANKS6 ALDH9A1 CASP2 MRPL44 FAM167A GPR3 ZSCAN21 METTL5 ZNF641 ENSG00000267360
CISH NUDT19 H4C8 FBXL12 ZNF606 ADIPOR1 SLC3A2 DTWD2 AP001107.5 SPAG9 ZFP62 AC010336.3 MFN2 UBTD2 MAD1L1 ZNF160 ENSG00000246263 MED21 MIR34AHG YWHAH CALR CLMN WASF2 PCIF1 ZBTB7C
CASP9 ENSG00000272853 MLST8 MOV10 TMEM59L ENSG00000259687 LRRK2 ADGRE5 MORN1 INKA2-AS1 INTU MAFA PDF ZNF710 ZBTB45 SOCS2 FCHSD2 TMCC2 CIZ1 RGMB HNRNPU GEMIN6 PPP1R35 RPS21 AC022146.2
MIR3663 FAM135A PEX19 ENSG00000203546 ENSG00000272162 IFI27L2 MARK2 SPACA9 MAP1S ENSG00000229782 REPIN1 SOX8 TEX261 LOC105370103 PGAP2 ENSG00000257622 OXLD1 MSL1 TUT4 MNT ZNF146 OTULIN-DT ENSG00000224988 ANAPC1 CSPG4
ZNF425 ENSG00000230641 GHR DSN1 DDB2 ZNF511 CELF3 SMDT1 TMEM94 PEDS1 FBXO42 MMUT ZNF524 KANK1 LRRC63 ERN1 TRIM28 PLEKHH1 ZNF564 MIR4733HG TLCD5 ENSG00000228903 LRRIQ3 VPS33A AC073050.1
BCL2 ZNF594 RNF121 HOXD8 BCL7C AQP7 CEBPG TDRKH-AS1 CCNK DNAJB6 ENAH RPE AC074032.1 STUM KANTR PLEKHF1 LASP1 UBE2D3 TTLL6 FAIM ENSG00000262879 HSD11B1L DEGS1 ARMC3 RBM12
SNUPN SPECC1L-ADORA2A XKR9 UNG RNF32-DT HMX1 BCRP2 SLC25A42 ENSG00000244627 WDHD1 AL512625.2 NIFK-AS1 NGLY1 BLTP1 ENSG00000236269 TMEM44 ISY1 RNASEH2A EPHB1 CEP164 ARF5 CCND2 MAPRE2 DNAI7 JAKMIP2
DNAJC18 FIS1 YARS2 ENSG00000270177 ENSG00000279283 SLC2A4 LINC01227 NEFL PGAM1 IBA57 B3GAT3 PIEZO1 MRPS27 CALCB SMIM14-DT ADGRA2 CCDC28A-AS1 CROT ENSG00000181222 SETX ALG1L9P GLUD1P2 VPS26C ENSG00000282527 ACOT13
PCMT1 KAZALD1-DT BMP7 ATP11C SYS1 GSTA4 ENSG00000223745 PPP1R15B RNA5SP283 OCIAD2 ATP2B1 KIF14 FBH1 CCDC42 EXOC6 DGCR8 AP001178.1 RMC1 RFESD MYLK ENSG00000261717 EZH1 RNF130 MAT2A GPER1
C1orf174 SLC2A10 ATP6AP1-DT EMSY ITPR3 ANLN TBXT TRERF1 RAB27B ACTMAP CTSV LINC02798 NKX2-5 CDC42EP4 ARRDC2 AZGP1P1 HSD11B1-AS1 RAB11A USPL1 ATG12 C1QTNF2 UTP14A ENSG00000273270 FBXO7 SLC35D3
RHBDF2 DPH5-DT COPA ASB6 NPDC1 ENSG00000272459 GSKIP ENSG00000277035 FGF5 AFF4-DT ENSG00000260018 BAZ1A-AS1 LPCAT3 SET HOXD13 PRRT1 GTF3C4 TNFAIP2 MPLKIP SUPT3H PTGER2 ENSG00000246250 GRID2IP FOXF2 SINHCAF
ENSG00000257327 PHLDA1 CHN1 ENSG00000214439 ENSG00000230124 MARCHF2 BRF2 ENSG00000255439 KCTD9 ASXL3 AC114271.1 SENP3 QPCTL ATP11B AAAS ETFRF1 PLEKHM3 RPA2 SHANK2 ENSG00000277142 ENSG00000258924 SAPCD2 AC090630.1 DIRC3 DLAT
BCL3 TRIM37 PSMD10 CMBL MPHOSPH6 IMMT PDPN IQSEC2 ENSG00000228616 EVA1C CDK18 AP005137.2 KLHL22 ZNF786 TMEM50B STIM2-AS1 ART5 BBLN LIPT2 FBRSL1 HIVEP1 FAM161A B4GALT2 AL160313.1 PSMC4
CDK10 RPL22 ENSG00000279601 AL590714.1 TOR1A AHCTF1 KIAA0513 TMEM35B STK25 BHLHE40 CYTH1 ZCCHC8 SNAPIN ENSG00000280417 ENSG00000273537 ENSG00000272647 SEMA6C AC097358.2 ENSG00000233203 MEGF10 TPT1 JOSD2 TRIM39 ZNF644 PPA1
CD164 TFE3 C4orf36 ORC4 RBM4 AMDHD1 GTPBP3 SRPRB ENSG00000280987 SURF1 SLC12A6 YTHDF1 SLC35A1 MBTD1 JAGN1 LINC02482 MAF SDHC ENSG00000229539 TMT1B MYSM1 ENSG00000277782 SRD5A3 NKX2-1 TAFAZZIN
NBPF11 PRSS36 CAPN1 NTN3 ENSG00000256028 MAN2A1 DCLK1 MIR4479 HNRNPC SYNGR3 DDX59 MCUR1 EIF2B1 MFF-DT TSKU ENSG00000280177 FAM21EP ENSG00000251537 ZNF260 CDC37 ZNF385A TMEM126A BAD TFAM DLX2-DT
CCNDBP1 UBAP2 ADM ENSG00000226964 SNX3 SOCS3-DT APRT DCAF13 ARL5B BTBD6 MTG1 POLR3E RASL10B RASSF3 PRPS2 AC022613.2 CREBBP NIPAL1 MGC16275 DRC4 ATP13A2 CNNM3 POLR3H EMP3 INTS6
ETFDH ZNF318 KCNJ5 SEPTIN7-DT ENSG00000144455 RILPL2 RPL10A RTL5 PPM1K-DT RHBDD1 AHNAK2 FAM151B-DT TYMS PNPLA8 ANKRD36 UTP4 SYNE3-AS1 PAAF1 PNPLA6 PRICKLE2 SEMA3B GVQW3 ENSG00000231584 RNU6-1 AC073508.3
SMNDC1 TARBP1 AL157400.5 GTF2I AC092720.1 ZNF688 MDC1 ZNF521 TMEM134 AC134682.1 MBTPS2 ZHX3 LAMTOR1 ENSG00000100101 LINC03014 TRIM16L LINC02048 LOC124903629 CCNG2 LINC03146 DSTN METTL15 GNPDA2 APEH E2F1
SPECC1L ALDH2 CWC22 ATG14 NSA2 TBPL1 SEMA6D YPEL3 FOSL1 TJP1 PEDS1-UBE2V1 ASTN2 EBI3 ERMAP ENSG00000064489 RNU6-402P OGFR NAB2 ZSWIM6 RUNX3 PRORP ISOC1 PELP1 FBLN1 BICRA-AS2
SLC44A2 AL663074.1 RNVU1-23 HNRNPA2B1 MNX1 TNRC6A ACP2 BAZ2A FAM117B CREB3L4 GBX1 CALM1 HACD2 PANK1 PIDD1 ELAC1 SHCBP1 PHF10 NEU3 MYCBP2 FBXO16 ATM ENSG00000225880 SHLD3 GGNBP2
TBC1D4 CREBZF UBE2Q2P12 PHETA1 ENSG00000226912 CPD USP44 ENSG00000273217 TCF4 ADARB1 GPC1-AS1 TMEM69 MRTFB ZNF398 ENSG00000223791 HACL1 LGR4-AS1 ABCF3 GBA1LP API5 GRIN3B PDE8A ADRA2C WHR1 CRIP2
ENSG00000236514 EYA1 UNC5B ENSG00000224786 RBM7 CHMP1A TXNIP ENSG00000269859 ABHD1 NRBP1 GUSBP11 RNF122 SLC68A1 BORCS8 ENSG00000271099 TGIF2 PKNOX1 STAT3 NUTM2B-AS1 MROH6 ASAH1 C6orf141 IFT140 DSTYK NR2F6
SELENOF DISC1 NOP9 CCDC137 POLH SLC1A4 MIR4453HG NPR1 ELP3 ITPR1 UBL7 PTENP1-AS PAICS GAB2 SLC25A30 ENSG00000257839 MOB3A HOXA6 NTS SYCE3 YJU2 ZNF740 HOXB9 COQ10B KIF3A
CXXC4-AS1 TENT4B PIAS3 ZFP14 CAB39 YPEL3-DT CCDC74A PLTP RSPH1 FCSK ENSG00000213297 ACYP2 LINC00881 AC099524.1 ENSG00000228265 RN7SL521P FKBP1B TCAP ENSG00000267239 RASSF8-AS1 ARHGAP1 MYCL MCRIP2 ENSG00000269303 C4orf46
LDLRAD4 TMEM170B BZW1 CLASP2 OTOG TPST1 TXN EEF1D GINS1 ZNF581 ENSG00000267174 KBTBD4 TRIP6 GSR RAB40B NUDT9 PKDCC KGD4 FBXO6 TCF7L2 STMN1 TYSND1 ENSG00000177822 DCXR QRFPR
ZNF787 CNIH1 CEP55 VKORC1 ZNF620 TTC4 TP53TG5 PRIM2 HS2ST1 MRPL20 TRAF6 SLC25A23 ZNRF2 FOXJ2 YES1 BANP AL513320.1 PALS1 HILPDA-AS1 RNVU1-15 AC124067.1 RPL15 ENSG00000280778 KLHDC8A POLR2D
ENSG00000262587 KAZALD1 LOC105372295 MTHFR ENSG00000223478 RITA1 LURAP1 SELENOI SMAD1 MMP15 NAMPT MACF1 PCGF1 FER NSG1 AC073842.2 YIF1A NTF3 MCM3AP SH2B1 PPIP5K2 ATPSCKMT DNASE1L2 TGFBR1 KHSRP
TLCD3A FBXO33 CSF1 NXPH4 ZNF410 ZFX TIGAR VPS9D1 TBC1D13 CDKN2B OSGEPL1-AS1 S100A10 TSACC LOC105376060 FAM171A1 EFCAB14 APBB3 CRELD1 FBXW2 MAGOH AP006623.1 AHCYL2 BICRAL FAU ATP1B1
ARHGAP21 ORC6 HTT-AS AL645941.1 AOPEP MPC2 MPDU1 RMP64 CKAP2L CHCT1 AC004908.2 ATP5MF-PTCD1 ANP32A ENSG00000280649 WASHC5 ENSG00000266473 CPPED1 ENSG00000270761 PARL ITSN2 CDKN2B-AS1 FBXL5 CZIB MYO9A JAK1
C1orf54 AP001107.3 NPAS1 TOR1AIP1 ITPRID2 AC254633.1 ACTR3 ZNF319 NARF TZMP1 PRKAR1A AL034548.1 NME4 AL627171.1 B3GALT6 COX15 AL513211.1 RNFT2 STK10 ACACA CLDN4 PIGH AC127002.2 CA5B RPUSD2
KRT8 LINC03065 TAF9 MAP2 C7orf25 PDGFD ENSG00000254553 RC3H1-DT NFE2L2 SLC60A2-DT TMEM68 DNAAF5 NADK2 ERBIN BRD2 EXOC1 YBEY TUBB2B PTRH1 DMRT3 ZC3H7A MIR193BHG AL662884.1 AKAP12 CCNL2
ENSG00000226239 MIR3659HG SNHG7 ABI1 KANSL1 APOBEC3B MYL11 INTS1 TAOK1 ARID1B Z93930.2 TRIM25 TWF1 AC008608.2 MTIF3 GFOD2 ARHGAP11B-DT VAMP3 SUGT1P4-STRA6LP-CCDC180 JUNB SPACA5 ACIN1 ENSG00000283299 BDKRB2 ANKRD13D
PARN CBL UTP18 RGS9 FBXW11 RTL10 BUD13 ENSG00000267140 RDH14 HMGN1 AHI1 MIRLET7I DDX54 ANKRD28 UBA6 ALOXE3 USB1 ENSG00000268790 BIN1 NR2F2 MIRLET7IHG PTPN13 RFXAP TMBIM6 IDH1
LOC124902453 CDHR1 PAXBP1-AS1 VSTM2A ENSG00000278013 UNC93B1 AL161937.1 OAF LRP10 RRM2B NRM SZT2 RAI1 SVIL FMNL2
